Organism: Homo sapiens
Source: DisGeNET, all sources
Class: Neoplastic Process

Score below 0.1, mostly text-mined (13):
- CTNNB1 (catenin beta 1)
- HNF1A (HNF1 homeobox A)
- GRK2 (G protein-coupled receptor kinase 2)
- AFP (alpha fetoprotein)
- CYP3A4 (cytochrome P450 family 3 subfamily A member 4)
- ICAM1 (intercellular adhesion molecule 1)
- IGF2 (insulin like growth factor 2)
- MKI67 (marker of proliferation Ki-67)
- PCNA (proliferating cell nuclear antigen)
- ABCB1 (ATP binding cassette subfamily B member 1)
- STAT3 (signal transducer and activator of transcription 3)
- TBC1D9 (TBC1 domain family member 9)
- MIB1 (MIB E3 ubiquitin protein ligase 1)

Disease: Benign neoplasm of liver
UMLS: C0496870
